GO term: negative regulation of mitotic cell cycle
Species: Xenopus laevis
Database: Gene Ontology annotations
Description: Any process that stops, prevents or reduces the rate or extent of progression through the mitotic cell cycle.
Identifier: GO:0045930
Synonyms: down regulation of progression through mitotic cell cycle; down-regulation of progression through mitotic cell cycle; downregulation of progression through mitotic cell cycle; negative regulation of mitotic cell cycle progression; negative regulation of progression through mitotic cell cycle
Parent terms: is a regulation of mitotic cell cycle; is a negative regulation of cell cycle
Regulates: negatively regulates mitotic cell cycle
Child terms with annotated genes: mitotic cell cycle checkpoint signaling (41); negative regulation of mitotic nuclear division (14); negative regulation of mitotic cell cycle phase transition (48)
Aspect: biological process
Evidence codes: IEA electronic annotation

Genes annotated directly: acts upstream of or within, IEA (6):
- brinp1.S (bone morphogenetic protein/retinoic acid inducible neural-specific 1 S homeolog)
- brinp2.S (BMP/retinoic acid inducible neural specific 2 S homeolog)
- brinp1.L (bone morphogenetic protein/retinoic acid inducible neural-specific 1 L homeolog)
- brinp3.L (bone morphogenetic protein/retinoic acid inducible neural-specific 3 L homeolog)
- brinp2.L (BMP/retinoic acid inducible neural specific 2 L homeolog)
- brinp3.S (bone morphogenetic protein/retinoic acid inducible neural-specific 3 S homeolog)

Further genes annotated to more specific terms (49):
- abraxas1.S (abraxas 1, BRCA1 A complex subunit S homeolog)
- atm.L (ATM serine/threonine kinase L homeolog)
- aurkb.L (aurora kinase B L homeolog)
- aurkb.S (aurora kinase B S homeolog)
- babam1.L (BRISC and BRCA1 A complex member 1 L homeolog)
- babam2.L (BRISC and BRCA1 A complex member 2 L homeolog)
- brcc3.L (BRCA1/BRCA2-containing complex subunit 3 L homeolog)
- bub1.L (BUB1 mitotic checkpoint serine/threonine kinase L homeolog)
- bub1b.L (BUB1B, mitotic checkpoint serine/threonine kinase L homeolog)
- ccnd1.L (cyclin D1 L homeolog)
- chek1.S (checkpoint kinase 1 S homeolog)
- chfr.L (checkpoint with forkhead and ring finger domains, E3 ubiquitin protein ligase L homeolog)
- chmp4c.L (charged multivesicular body protein 4C L homeolog)
- clspn.S (claspin S homeolog)
- donson.L (downstream neighbor of SON L homeolog)
- dtl.L (denticleless E3 ubiquitin protein ligase homolog L homeolog)
- dtl.S (denticleless E3 ubiquitin protein ligase homolog S homeolog)
- fbxo31.L (F-box protein 31 L homeolog)
- fbxo31.S (F-box protein 31 S homeolog)
- fbxo5.L (F-box protein 5 L homeolog)
- fbxo5.S (F-box protein 5 S homeolog)
- kntc1.L (kinetochore associated 1 L homeolog)
- mad1l1.L (mitotic arrest deficient 1 like 1 L homeolog)
- mad2l1.L (mitotic arrest deficient 2 like 1 L homeolog)
- mad2l1.S (mitotic arrest deficient 2 like 1 S homeolog)
- nabp2.L (nucleic acid binding protein 2 L homeolog)
- nabp2.S (nucleic acid binding protein 2 S homeolog)
- nbn.L (nibrin L homeolog)
- pkmyt1.S (protein kinase, membrane associated tyrosine/threonine 1 S homeolog)
- plk1.S (polo like kinase 1 S homeolog)
- prkdc.L (protein kinase, DNA-activated, catalytic subunit L homeolog)
- prmt2.L (protein arginine methyltransferase 2 L homeolog)
- prmt5.S (protein arginine methyltransferase 5 S homeolog)
- spdl1.L (spindle apparatus coiled-coil protein 1 L homeolog)
- spdl1.S (spindle apparatus coiled-coil protein 1 S homeolog)
- taok1.L (TAO kinase 1 L homeolog)
- taok1.S (TAO kinase 1 S homeolog)
- taok2.L (TAO kinase 2 L homeolog)
- taok3.L (TAO kinase 3 L homeolog)
- ticrr.L (TOPBP1-interacting checkpoint and replication regulator L homeolog)
- ticrr.S (TOPBP1-interacting checkpoint and replication regulator S homeolog)
- tipin.L (timeless interacting protein L homeolog)
- tpr.S (translocated promoter region, nuclear basket protein S homeolog)
- wee2.L (WEE2 oocyte meiosis inhibiting kinase L homeolog)
- zfp36l2.L (ZFP36 ring finger protein-like 2 L homeolog)
- zfp36l2.S (ZFP36 ring finger protein-like 2 S homeolog)
- znf207.S (zinc finger protein 207 S homeolog)
- zw10.L (zw10 kinetochore protein L homeolog)
- zwilch.S (zwilch kinetochore protein S homeolog)
